# pts KO iModulon

Organism: Escherichia coli K-12 MG1655
Source: iModulonDB, dataset precise1k
Method: independent component analysis of an RNA expression compendium
Expression variance explained: 0.09%

Member genes:
- galT (b0758): galactose-1-phosphate uridylyltransferase [Energy production and conversion]
- galE (b0759): UDP-glucose 4-epimerase [Cell wall/membrane/envelope biogenesis]
- dhaM (b1198): dihydroxyacetone kinase subunit M [Carbohydrate transport and metabolism]
- dhaL (b1199): dihydroxyacetone kinase subunit L [Function unknown]
- dhaK (b1200): dihydroxyacetone kinase subunit K [Carbohydrate transport and metabolism]
- ptsH (b2415): phosphocarrier protein HPr [Carbohydrate transport and metabolism]
- ptsI (b2416): PTS enzyme I [Carbohydrate transport and metabolism]
- crr (b2417): Enzyme IIA(Glc) [Carbohydrate transport and metabolism]
- galP (b2943): galactose:H(+) symporter [Amino acid transport and metabolism]
- mtlA (b3599): mannitol-specific PTS enzyme IICBA component [Carbohydrate transport and metabolism]
- mtlD (b3600): mannitol-1-phosphate 5-dehydrogenase [Carbohydrate transport and metabolism]
- mtlR (b3601): transcriptional repressor MtlR [Transcription]
- ybgU (b4735): protein YbgU

Function: ptsHI/crr KO and compensatory regulatory changes
Category: Uncharacterized
